Gene set: PMC8209092-41598 2021 89810 MOESM4 ESM.xlsx-VAC UP-SYMBOL
Species: Homo sapiens
Database: Enrichr library Rummagene signatures
Study: PMC8209092
Set type: gene sets mined from supplementary tables of open-access papers
Resource: https://rummagene.com/

Labelled up (25):
ACAT2, ARFIP1, CDC50A, DAD1, ELOC, GGH, HNRNPH2, IFITM2, IFITM3, LIPA, MIF, NAGA, NME1-NME2, NME2, NME2P1, OXCT1, PLIN2, PSMA5, PSMB1, PSMD7, RPLP0, RPLP0P6, RPS15, SUCLG2, TARDBP
